HIVEP1 (HIVEP zinc finger 1)
Homo sapiens, ChEA3 tissue library, endocrine glands

Content: genes co-expressed with the factor in samples of this tissue

Co-expressed genes (300):
RPS3P2 TNRC18P1 RP5-1049G16.4 BACH1 RND3 ST13P12 GOLGA2P11 COLEC10 RP11-294C11.7 NCOA3 RP11-78F17.3 AC171558.3 TP53TG5 CYP4A22 OR11J2P TARDBPP1 HAUS6P2 RMND5A OR4H6P RP11-294C11.8 ARL14EPL RP11-697E23.1 OR4Q1P AC139712.2 SETP6
DDX43P1 RP11-95M15.2 AC171558.2 CTD-2287O16.3 LONRF2P1 NR1D1 CTD-2083E4.5 KLHL21 NLRP10 TSC22D2 EPG5 RP11-618P13.1 OR11J5P MMP3 RP11-294C11.1 RP11-294C11.3 NAP1L4P1 SP4 CBLIF C11orf87 PRPF19P1 AC073109.2 CEP295NL RPS19P6 MAGEB1
RP11-341G5.2 CEBPB MAGEC3 RAB3B NAA11 RP11-299H22.4 IL13RA2 DKK1 LVRN CTD-2010I16.1 AC133644.3 SPANXB1 RP11-299H22.3 MID1 SGCZ PYDC2 AC091813.2 SPANXC RP11-294C11.11 ZBTB43 TRIML1 ALX1 RNASEH1P1 KLF7 AC009303.3
ACTR3BP4 PDE7B MAFG POTEM AC093616.4 MMP1 OR51J1 AC171558.1 SERTAD2 SPANXD RP11-170N16.2 IL20 PTPRR CEACAMP6 KLF7P1 RP11-59E19.3 CSN1S1 RNF169 PALM2AKAP2 CYCSP38 SMCR8 ADAM20P3 RPS20P15 MYEOV NGF
CEACAMP10 ADORA2B OR51A10P ZNF299P NIPAL4 MCTP1 MAPK6 POU5F1P5 RP11-193H5.2 CCT5P1 ANKRD50 CPA4 RP11-496I2.5 CENPIP1 ANO3 CTD-2102P23.1 H1-6 RNF103 IRS2 OR11H3P RP11-472E5.3 OR51K1P GABRQ MAPK6P3 RPL7P18
NR1D2 NF1P6 CLDN14 OR11H13P FTH1P15 CCDC144NL LINC00431 NBPF19 OR52D1 BRDTP1 ZSWIM6 RP11-781M16.1 FOXL1 TFF2 CTAG2 ITPRIP KRT34 PSG6 AC092881.1 IL24 FOXD1 MAGEB2 GTF2IP6 LHX1 HIVEP2
ZNF280A PSG11 RPSAP52 TPH2 TRIML2 CBX5P1 AMTN RPL18AP3 POLHP1 UBE2V1P12 RPP40P1 HNRNPA3P9 RP11-288C17.1 FOXC2 DOK5 SQSTM1 ANKRD33 SPATA16 RP11-651J20.1 ZNF335 DKK3 AC068491.3 PSG7 FEM1C CEACAMP8
MPP3 ZNF805 TMED7-TICAM2 CDK5R1 OR4N4 RP11-820K3.4 OR4F15 TSPYL6 RP11-18B3.2 RFPL4A CSAG2 RP11-290L1.4 AC005336.4 CTD-2533G20.1 RRAGC CRY1 CSN2 CSN3 PTGES3P5 UNC5D AL109923.1 AL356585.1 AL356585.2 AC002075.3 S1PR3
OR51B8P TMPRSS11F RP11-107K17.2 SPRY4 OSBPL8 TNFSF9 OTUD3 RNF103-CHMP3 RP11-278I4.1 CBL CHD1 DUSP4 PSG3 RP11-294C11.9 SYS1 RPL21P133 TEX13B WTAPP1 DUSP3 MAP3K9 BAGE2 CSF2 KDSR TPD52L3 RP11-983G14.2
PDHA1P1 SLFNL1 SRP72P2 AC002400.1 PWWP2A MMP13 USP36 STATH SPANXA1 SPANXA2 GULP1 TRIM33 RP11-397P13.6 RP11-983G14.5 SUMO4 PATL1 CYP4F11 VTA1P2 RASSF8 LA16C-60H5.7 GADD45B STX3 DNMT3B PLCZ1 HNRNPA1P68
GNPDA1 OR51B2 RP11-551G24.2 EIF3FP1 ATP13A3 GJC1 RP11-536L3.4 RP11-460B17.1 SPATA31C2 FNIP1 GLI3 RESF1 RP11-69H14.9 ABHD5 FKBP15 ZBED6 MARK2P8 RP11-328C8.2 PSG9 NPAT LITAF COQ10BP2 RP11-345K9.3 RP11-81B23.1 UBTD2
TYRO3P SPMIP2 TIGD2 OR4N3P VWC2L OR51I1 YOD1 CREBRF GTF2IP3 RP11-200A13.1 KITLG VENTXP3 MAGEA3 REST RGPD8 OMG PRNP OR51B4 HTN3 NBPF21P FHIP1A ZCCHC2 AC104389.31 OR51M1 HIF1A
